Organism: Mus musculus
Source: Enrichr library GeneSigDB
Set type: gene signatures transcribed from tables of published papers
Resource: https://pubmed.ncbi.nlm.nih.gov/22110038/

Genes (349):
Wfdc21, Shld1, Ecrg4, Cracdl, Lypd8l, Snorc, Cfap20dc, Bkgd, 4933414I15Rik, Elapor1, AC020967.1, AC124758.2, Adamts1, Adamts15, Add3, Adgra2, Akap9, Aldh3b1, Aldoc, Alpl, Angptl4, Ankrd11, Ankrd2, Antxr1, Anxa8,
Apod, Aqp5, Aqp8, Arc, Areg, Aste1, Atp8a2, B3galt5, BC005764, Bcl2a1b, Bcl2l14, Bend5, C1qtnf12, C3, Cadps2, Calml3, Camk2n1, Capza2, Ca6, Cav2, Ccdc106, Ccdc34, Ccnd1, Cds1, Cfb,
Cftr, Chil3, Chl1, Chmp4b, Chn2, Chrna10, Clca2, Col11a1, Col1a2, Col3a1, Comp, Cpm, Crip1, Crlf1, Crybg3, Csn1s1, Csn1s2a, Ctsc, Cttnbp2, Cyp26b1, Cyp2f2, Cyp3a41a, Cys1, Dcn, Dcpp1,
Dctd, Ddah2, Ddb2, Ddx46, Dlx1, Dlx2, Dnajb8, Duox2, Ecm1, Efemp1, Eif3a, Elf4, Emilin1, Ero1b, Extl1, Fabp4, Fabp5, Fam110d, Fam20a, Fasn, Fbln2, Fbxo21, Fcgr4, Fli1, Flrt3,
Foxf2, Fras1, Frmd3, Fus, Fxyd3, G0s2, Gas2, Glycam1, Gnmt, Golm1, Golt1b, Gpc1, Gramd1b, Gsta4, H2-Aa, H2-Ab1, H2-DMb1, H2-Eb1, Hba-a1, Heph, Hmga2, Homer2, Hoxa5, Hoxa7, Hp,
Hpgd, Hs3st1, Hspa1l, Htatsf1, Htra1, Hunk, Ica1l, Icos, Id1, Id4, Ifitm1, Igf2bp2, Igf2r, Igfbp2, Iigp1, Il15, Il27ra, Il2rg, Ilf2, Inmt, Insl6, Irx5, Itga6, Itgb4, Itm2a,
Khdrbs3, Klc3, Klf2, Klk1b26, Klk6, Kng1, Kremen1, Krt13, Krt23, Krt25, Lama4, Lamb1, Lamb3, Lamc2, Lbp, Lef1, Lgals7, Aatk, Lonrf3, Lpar3, Lrrc28, Lsm8, Ltb, Ltf, Ly6d,
Lyz2, Mageh1, Mansc1, Matn2, Mdk, Meltf, Met, Mfhas1, Mfsd6, Mgam, Mgat3, Moxd1, Mpc1, Mrc1, Ms4a8a, Msl3l2, Msln, Mtnr1a, Muc20, Muc4, Mxra7, Myoc, Nfe2l3, Nfix, Ngef,
Nhsl1, Nicn1, Nipsnap2, Notch4, Npffr2, Npm3, Nqo1, Ca2, Nr2f1, Ntng1, Ntrk2, Ogfrl1, Or4c116, Or4k36, Or1f12, Or10n1, Or8c16, Or8g21, Pdik1l, Per2, Pfn2, Pgk2, Phlda1, Pipox, Pir,
Pitpnc1, Pkp1, Plac8, Plbd1, Plekhb1, Plekhn1, Plin2, Plxdc2, Pmaip1, Pon3, Ppargc1a, Ppp1r14c, Prop1, Pros1, Prss3, Psors1c2, Ptges, Ptgs1, Pthlh, Ptprz1, Ptx3, Pycard, Rab4b, Rassf2, Rbfox1,
Rex2, Rgma, Ripply3, Rnase6, Rnf128, RP23-336J1.6, RP23-47A6.3, RP24-94E17.2, Rprd1a, Rps14, Rragd, S100a8, S100a9, S100b, Saa1, Saa2, Scd1, Scrn1, Sdc2, Sel1l3, Sema3b, Serpinb1b, Serpinb5, Sfrp2, Sftpd,
Sfxn3, Sh3pxd2b, Shisa2, Sin3b, Sirpb1c, Six1, Slc14a1, Slc14a2, Slc15a2, Slc16a3, Slc25a17, Slc2a6, Slc30a2, Slc39a4, Slc5a8, Slc6a15, Slc7a5, Slco4a1, Slfn3, Slfn4, Smpdl3a, Sparcl1, Spata19, Spib, Spry1,
Ssbp4, St7, Stfa2, Stfa3, Stx11, Sulf1, Sult1e1, Syt10, Syt6, Tgtp2, Thbd, Thoc3, Tiam1, Tmem270, Tmem37, Tmem40, Tmsb15b1, Tnc, Tnfaip2, Tnfrsf19, Tnpo1, Tnrc6b, Tns2, Tpst2, Trp63,
Trpv6, Tsc22d3, Tspan1, Tspan12, Tspan8, Ttpa, Twist1, Ube2m, Ugt2b34, Ulk1, Vcam1, Vmn1r231, Vmn1r237, Vmn1r47, Vopp1, Vps33b, Wif1, Wwp2, Xist, Xlr4b, Zbtb20, Zbtb46, Zfp286, Zfp521

Gene set: 18394172-S4GeneList
Study: PMID:18394172
